cerebellum structural organization
Danio rerio, FishEnrichr library Phenotype GeneRIF Predicted zscore

Set type: genes predicted for the term from their co-expression with genes already linked to it

Genes (111):
actl6a akap12b alcamb apela arf5 asb11 atp2b1a aurka bmp2b bmp7a bms1 brd2a ccnd1 cdc25b cdc6 cdk2 cdkn1bb cdkn1ca cdt1 cdx4 chd7 cnot8 ctcf cxcr4a cyp26a1
ddx27 ddx39ab dhx16 dkc1 dld dtl dvl2 elavl1a elovl7b esco2 etv4 etv5b eve1 ezh2 fbl foxi1 fzd7b gar1 gbx1 gdf3 gpc4 gspt1l hcfc1a hdac1 her1
her5 her7 hes6 id1 irx7 kri1 leo1 lfng mapk14a med27 mych ncaph nipblb nop10 nucleolin nusap1 olig4 pbx4 pcdh18b pnn pou5f3 prim1 prmt6 prps1a rac1a
rarab rbmx ror2 ruvbl1 ryk sae1 sall4 selenoh sfrp1a slc43a1a smad5 smarca4a smo smyd5 snai1a snu13b snw1 sox11a sox11b sox3 sp1 ssrp1a stm tbx16 tbxta
tdgf1 ttk vangl2 vgll4l vox vrtn wdr43 wnt11 ybx1 znf503 znf703
